Cell type: Regulatory CD4+ T cell, Intestine
Species: Homo sapiens
Database: CellMarker 2.0
Papers: Molecular Pathways of Colon Inflammation Induced by Cancer Immunotherapy. Cell 2020 (PMID 32603654)
Tissue: Intestine
Condition: normal

Marker genes (1):
- CD3D (CD3 delta subunit of T-cell receptor complex): experiment (PMID 32603654)
